Organism: Drosophila melanogaster
Source: Alliance of Genome Resources curated wild-type expression

Genes expressed here (2):
- robo2 (roundabout 2): (embryonic stage 16, immunohistochemistry) PMID:18250318
- tup (tailup): (embryonic stage 16, immunohistochemistry) PMID:23797334

Structure: larval cardiac outflow muscle cell
Any muscle cell (FBbt:00005074) that is part of some larval cardiac outflow muscle (FBbt:00059032).
Identifier: FBbt:00005257
Synonyms: COM cell
Parent terms: is a larval somatic muscle cell; part of larval cardiac outflow muscle
